Organism: Homo sapiens
Source: Harmonizome dataset GO Molecular Function Annotations
Set type: molecular function
Association: gene-molecular function associations from curated gene annotations
Measurement: association by literature curation

Genes (8):
- FIG4 (FIG4 phosphoinositide 5-phosphatase)
- MTM1 (myotubularin 1)
- MTMR1 (myotubularin related protein 1)
- MTMR14 (myotubularin related protein 14)
- MTMR2 (myotubularin related protein 2)
- MTMR3 (myotubularin related protein 3)
- PTEN (phosphatase and tensin homolog)
- SACM1L (SAC1 like phosphatidylinositide phosphatase)

Gene set: phosphatidylinositol monophosphate phosphatase activity
Catalysis of the reaction: phosphatidylinositol monophosphate + H2O = phosphatidylinositol + phosphate. (Gene Ontology, GO_0052744)
Link: http://amigo.geneontology.org/amigo/term/GO:0052744
